Organism: Homo sapiens
Source: Enrichr library Rummagene signatures
Set type: gene sets mined from supplementary tables of open-access papers
Resource: https://rummagene.com/

Labelled up (39):
- AGO3 (argonaute RISC catalytic component 3)
- ATP5F1A (ATP synthase F1 subunit alpha)
- CNOT1 (CCR4-NOT transcription complex subunit 1)
- EMB (embigin)
- EMD (emerin)
- MDH2 (malate dehydrogenase 2)
- MET (MET proto-oncogene, receptor tyrosine kinase)
- NFIC (nuclear factor I C)
- NME1 (NME/NM23 nucleoside diphosphate kinase 1)
- PTP4A1 (protein tyrosine phosphatase 4A1)
- RPL11 (ribosomal protein L11)
- RPL12 (ribosomal protein L12)
- RPL14 (ribosomal protein L14)
- RPL15 (ribosomal protein L15)
- RPL18 (ribosomal protein L18)
- RPL21 (ribosomal protein L21)
- RPL26 (ribosomal protein L26)
- RPL26L1 (ribosomal protein L26 like 1)
- RPL27 (ribosomal protein L27)
- RPL27A (ribosomal protein L27a)
- RPL3 (ribosomal protein L3)
- RPL32 (ribosomal protein L32)
- RPL34 (ribosomal protein L34)
- RPL37 (ribosomal protein L37)
- RPL4 (ribosomal protein L4)
- RPL7A (ribosomal protein L7a)
- RPL9 (ribosomal protein L9)
- RPLP1 (ribosomal protein lateral stalk subunit P1)
- RPS11 (ribosomal protein S11)
- RPS15 (ribosomal protein S15)
- RPS15A (ribosomal protein S15a)
- RPS2 (ribosomal protein S2)
- RPS23 (ribosomal protein S23)
- RPS26 (ribosomal protein S26)
- RPS26P11 (ribosomal protein S26 pseudogene 11)
- RPS3 (ribosomal protein S3)
- RPS7 (ribosomal protein S7)
- RPS8 (ribosomal protein S8)
- TST (thiosulfate sulfurtransferase)

Gene list: PMC6728979-13227 2019 135 MOESM2 ESM.xlsx-Vestigial-winged UP-Unnamed 40
Study: PMC6728979
